Organism: Homo sapiens
Source: GenCC gene-disease validity submissions

Genes (4):
- LARGE1 (LARGE xylosyl- and glucuronyltransferase 1): definitive (autosomal recessive, ClinGen) PMID:12354792 PMID:12966029
- B3GNT2 (UDP-GlcNAc:betaGal beta-1,3-N-acetylglucosaminyltransferase 2): moderate (autosomal recessive, PanelApp Australia) PMID:23359570 PMID:23877401
- FKRP (fukutin related protein): strong (autosomal recessive, PanelApp Australia) PMID:11592034 PMID:11741828
- FKTN (fukutin): strong (autosomal recessive, PanelApp Australia) PMID:9690476 PMID:19017726

Disease: muscular dystrophy-dystroglycanopathy
Identifier: MONDO:0018276
